# Buerger disease

Organism: Homo sapiens
Source: Enrichr library Rare Diseases AutoRIF Gene Lists
Set type: genes associated with a disease
Resource: https://amp.pharm.mssm.edu/geneshot/

Genes (201):
AAAS ABAT ABO ACE ADAM10 ADAMTS13 ADAR ADRB1 ADRB2 ANG APOE APP ARC BACE1 BACE2 BAD BAX BCL2 BID BIN1 BMPR1B BOLL BPI BRCA1 BRCA2
C2 C3 C4B C5 CAD CALCA CASP3 CAST CCNA2 CCND1 CD14 CD34 CD4 CD44 CD59 CD68 CEACAM5 CETP CIC CLU COL2A1 COL4A1 COPA CPM CR1
CRP CXCL1 CXCR4 DBI ECE1 EDN1 EFS EGF EGFR EIF4A1 EPO ERBB2 F2 FANCD2 FES FGF2 FLT1 FLT3 FOXO3 FRY G6PD GAN GJC1 GSR HAL
HBP1 HES1 HGF HIF1A HIRA HLA-A HLA-B HLA-DPB1 HLA-DRB1 HMGB1 HMOX1 HP HPS3 HTT ICAM1 IGFBP4 IL17C IL17RC IL1B INSL4 ITCH JAG1 KARS1 KDR KIN
KIT LCAT LSS MAF MAG MAK MAL MALL MAPT MARS1 MDM2 MICA MIF MKI67 MMP2 MMP3 MMP9 MOK MOS MOSPD1 MOSPD3 MPG MPO MSC MTHFR
MTOR MVD MYC MYD88 NES NKX2-5 NLRP3 NMS NODAL NOS3 NOTCH1 NPPA NPS ODAM OLAH OMP OSM PAH PALM PAX6 PCNA PENK PGF PICALM PIP
POLE POLI POMC PON1 PRKN PROM1 PSEN1 PTGS2 PTPRC RAN REN RHEB RHO RHOA RIOX2 SCD SEMA3B SEMA5B SERPINE1 SMAD1 SOD1 SOX10 SOX9 SQLE SRI
STAT3 SYK TANK TARS1 TBP TF TFF2 TG TIMP1 TIMP2 TLR2 TLR4 TNF TNS4 TOMM40 TOP2A TPO TRPM2 TSC2 TST TTPA UCN2 VEGFA VGF VWF
XIAP
